Gene set: disordered domain specific binding
Species: Homo sapiens
Database: Harmonizome dataset GO Molecular Function Annotations 2023
Link: http://amigo.geneontology.org/amigo/term/GO:0097718
Set type: molecular function
Association: gene-molecular function associations from curated gene annotations
Measurement: association by literature curation

Genes (24):
- BCL2L2 (BCL2 like 2)
- CLTC (clathrin heavy chain)
- DFFB (DNA fragmentation factor subunit beta)
- FKBP8 (FKBP prolyl isomerase 8)
- FYN (FYN proto-oncogene, Src family tyrosine kinase)
- GAPDH (glyceraldehyde-3-phosphate dehydrogenase)
- HSP90AA1 (heat shock protein 90 alpha family class A member 1)
- HSP90AA2P (heat shock protein 90 alpha family class A member 2, pseudogene)
- HSP90AA4P (heat shock protein 90 alpha family class A member 4, pseudogene)
- HSP90AB1 (heat shock protein 90 alpha family class B member 1)
- HSP90AB2P (heat shock protein 90 alpha family class B member 2, pseudogene)
- HSP90AB3P (heat shock protein 90 alpha family class B member 3, pseudogene)
- HSP90AB4P (heat shock protein 90 alpha family class B member 4, pseudogene)
- HSPA1A (heat shock protein family A (Hsp70) member 1A)
- HSPA2 (heat shock protein family A (Hsp70) member 2)
- KCNA1 (potassium voltage-gated channel subfamily A member 1)
- MDM2 (MDM2 proto-oncogene)
- NCOA3 (nuclear receptor coactivator 3)
- NUMA1 (nuclear mitotic apparatus protein 1)
- PPIL1 (peptidylprolyl isomerase like 1)
- RB1 (RB transcriptional corepressor 1)
- SMAD2 (SMAD family member 2)
- TEAD2 (TEA domain transcription factor 2)
- TP53 (tumor protein p53)
